Organism: Mus musculus
Source: MSigDB 2026.2.Mm, Mammalian Phenotype Ontology

Members (18):
- Bcl3 (B cell leukemia/lymphoma 3)
- Btk (Bruton agammaglobulinemia tyrosine kinase)
- Ccdc171 (coiled-coil domain containing 171)
- Cd40lg (CD40 ligand)
- Cd79b (CD79B antigen)
- Ebf1 (early B cell factor 1)
- Gimap1 (GTPase, IMAP family member 1)
- Ighd (immunoglobulin heavy constant delta)
- Lig4 (ligase IV, DNA, ATP-dependent)
- Lmbr1l (limb region 1 like)
- Mvk (mevalonate kinase)
- Pax5 (paired box 5)
- Ptpn6 (protein tyrosine phosphatase, non-receptor type 6)
- Stk4 (serine/threonine kinase 4)
- Tnfrsf13c (tumor necrosis factor receptor superfamily, member 13c)
- Trp53bp1 (transformation related protein 53 binding protein 1)
- Vav1 (vav guanine nucleotide exchange factor 1)
- Zfp318 (zinc finger protein 318)

Set: MP_ABNORMAL_IGD_LEVEL
deviation from the normal levels of immunoglobulin class D level
Exact source: MP:0020172
